BL2848 (MED28)
Homo sapiens, Harmonizome dataset NURSA Protein Complexes

Set type: protein complex
Association: protein-protein complex associations by identification of protein in complex recovered using IP-MS
Measurement: protein complex by immuno-precipitation followed by mass spectrometry

Genes (221):
EIF4A1 DDX5 KPNB1 MED30 RANGAP1 PUF60 DDX52 RFC3 SMC3 SYMPK INTS1 MED21 TTK HSP90AB1 UBTF SCAF8 RUVBL1 KIF22 TUBB1 NOP56 POLR2E MTA2 PHF8 NUSAP1 BPTF
CCT3 MED1 SP2 MED31 HEATR1 ANXA2 MED20 HNRNPC TRRAP TBL1XR1 MED13 CIZ1 POLR1C HRNR TRIM28 MATR3 TAF9 MRE11 ARHGEF2 HNRNPM HSPD1 INO80C RFC4 KPNA2 CLASP2
NUMA1 CHD6 ZNF148 MED14 RUVBL2 KLHL11 MED8 MED11 TUBG2 SPTAN1 PIAS1 EIF2S1 HSPB1 MED19 CKAP5 CCT4 CDK9 PYCR2 INO80 MED4 SPEN TOPBP1 TAF6 DDX17 GNL3L
ACTG1 RAVER1 TAF10 MTA1 DIAPH2 NONO KPNA5 NR2F6 CDK8 NOP58 POLR1A EIF4A3 AHCTF1 TUBB3 RANBP2 TPR HNRNPK MED23 AHNAK EIF2B4 HNRNPA1 VPS52 CLASP1 RBBP5 CCT2
PCBP2 NOP10 POLR2B NFRKB ELF2 RGPD2 CTNNA1 MED27 POLR1G DUSP9 CDK19 C12orf43 EP400 PTBP1 POLR3A SMARCD1 TMPO RIF1 PDS5A SPTBN1 SMC4 KIF23 MKI67 NOLC1 VEZF1
MZT2B CNOT3 RFC1 POLR1B NOM1 ACTC1 LMNA PUM1 CCT7 ACTR5 LCA5L POLR1E PHF3 MED6 PSME3 TOP1 DYNC1H1 PPP1CB RPRD2 MED17 POLR2C DSP CNOT1 MED29 TUBA3C
SP1 GCN1 MED16 AFF4 MED12L DNM2 MED25 HELLS DNTTIP1 SRP68 GATAD2A POLR2H MED24 CBX8 TAF5 HCFC1 API5 CSTF3 RRM2 DDX3X HSPA9 CHD8 TFAP4 COPZ1 HSPA8
TANC2 KIF2C PCBP1 EEF1A1 HSPA5 MED22 CHD7 YEATS2 GATAD2B RFC2 MED10 CNOT2 HIVEP2 MED15 FLNA NELFB MED12 MED9 DSG1 GTF2I NAT10 DKC1 KIF11 POLR2A TCOF1
ZBTB7A AP2A1 SRP19 CCNC CNOT6 HSPA1L RACGAP1 MED18 TOP2A PIAS4 INO80E TUBB CDC27 ELL2 CDKN2AIP HDAC2 MED13L MED26 ARFGAP2 DIDO1 SMARCA4
